nonviral
Homo sapiens, Harmonizome dataset GeneRIF Biological Term Annotations

Set type: biological term
Association: gene-biological term associations from literature-supported statements describing functions of genes
Measurement: association by literature curation

Genes (18):
- IFNG (interferon gamma)
- FOXM1 (forkhead box M1)
- CXCL10 (C-X-C motif chemokine ligand 10)
- CD209 (CD209 molecule)
- APOBEC3G (apolipoprotein B mRNA editing enzyme catalytic subunit 3G)
- CLEC4M (C-type lectin domain family 4 member M)
- RPE65 (retinoid isomerohydrolase RPE65)
- LGALS1 (galectin 1)
- FGF1 (fibroblast growth factor 1)
- UGT1A1 (UDP glucuronosyltransferase family 1 member A1)
- TREM1 (triggering receptor expressed on myeloid cells 1)
- IL18 (interleukin 18)
- GH1 (growth hormone 1)
- FGF2 (fibroblast growth factor 2)
- MIR145 (microRNA 145)
- VEGFC (vascular endothelial growth factor C)
- SLC25A13 (solute carrier family 25 member 13)
- HBB (hemoglobin subunit beta)
